microRNA set: PABPC4L
Species: Homo sapiens
Database: miEAA, miRTarBase mature

microRNAs (14):
hsa-miR-1271-3p, hsa-miR-16-2-3p, hsa-miR-195-3p, hsa-miR-19a-3p, hsa-miR-19b-3p, hsa-miR-2682-3p, hsa-miR-4282, hsa-miR-455-5p, hsa-miR-4803, hsa-miR-548e-5p, hsa-miR-550a-3-5p, hsa-miR-550a-5p, hsa-miR-550b-2-5p, hsa-miR-6781-3p
